microRNA set: lysine biosynthetic process via aminoadipic acid (GO:0019878)
Species: Homo sapiens
Database: miEAA, GO Annotations indirect mature

microRNAs (60):
- hsa-let-7a-3p
- hsa-let-7b-3p
- hsa-let-7f-1-3p
- hsa-let-7f-2-3p
- hsa-miR-1185-1-3p
- hsa-miR-1185-2-3p
- hsa-miR-1228-3p
- hsa-miR-1272
- hsa-miR-132-3p
- hsa-miR-1322
- hsa-miR-143-5p
- hsa-miR-148a-5p
- hsa-miR-186-5p
- hsa-miR-190a-3p
- hsa-miR-192-5p
- hsa-miR-194-3p
- hsa-miR-194-5p
- hsa-miR-2115-5p
- hsa-miR-215-5p
- hsa-miR-216b-3p
- hsa-miR-221-5p
- hsa-miR-27a-5p
- hsa-miR-300
- hsa-miR-34a-5p
- hsa-miR-34c-5p
- hsa-miR-377-3p
- hsa-miR-381-3p
- hsa-miR-3944-5p
- hsa-miR-409-3p
- hsa-miR-412-3p
- hsa-miR-4477a
- hsa-miR-449a
- hsa-miR-449b-5p
- hsa-miR-4517
- hsa-miR-4642
- hsa-miR-4666a-3p
- hsa-miR-4695-5p
- hsa-miR-4720-5p
- hsa-miR-4789-5p
- hsa-miR-4799-3p
- hsa-miR-5011-5p
- hsa-miR-507
- hsa-miR-520d-5p
- hsa-miR-524-5p
- hsa-miR-557
- hsa-miR-5588-5p
- hsa-miR-576-3p
- hsa-miR-591
- hsa-miR-653-5p
- hsa-miR-656-3p
- hsa-miR-6754-3p
- hsa-miR-6837-3p
- hsa-miR-7849-3p
- hsa-miR-802
- hsa-miR-8064
- hsa-miR-8069
- hsa-miR-8073
- hsa-miR-936
- hsa-miR-98-3p
- hsa-miR-98-5p
